Organism: Candida tropicalis MYA-3404
Source: Gene Ontology annotations
Aspect: molecular function
Evidence codes: IEA electronic annotation

Genes annotated directly (1):
- DUT1: enables, IEA

GO term: dUTP diphosphatase activity
Catalysis of the reaction: dUTP + H2O = dUMP + H+ + diphosphate.
Identifier: GO:0004170
Synonyms: dUTP pyrophosphatase activity
Parent terms: is a nucleoside triphosphate diphosphatase activity
